# RBM5 HepG2

Organism: Homo sapiens
Source: ENCODE eCLIP, as collected in the RBP Gene Set Collection v1.0
Content: genes whose RNA carries reproducible eCLIP peaks of the protein in the named cell line

Bound RNAs (433):
ABCA1, ABCC2, ABCD4, ABHD14A-ACY1, ACADVL, ACY1, AFDN, AFMID, AFP, AGAP1, AGFG2, AGRN, AHSG, AJUBA, AKAP17A, AKAP8L, AKR1C1, ALDH18A1, ALDH4A1, ALOXE3P1, AMDHD2, ANAPC5, ANKRD11, ANKRD17, ANKRD28,
ANKZF1, ANP32A, ANPEP, AOPEP, AP1G2, AP1M1, AP3D1, APOA2, APOB, APOH, ARFGAP1, ARID3A, ASGR1, ASMTL-AS1, ASPSCR1, ASXL1, ATF6B, ATG16L2, ATG4B, ATIC, ATP11A, ATP5F1B, ATP6V1G2-DDX39B, ATXN2L, AXIN2,
BCAR1, BCL2L2-PABPN1, BLCAP, BMP4, BPIFB2, BRD4, BTBD2, BUD23, C3, CA5A, CABIN1, CAD, CALCOCO1, CARD10, CARHSP1, CASC3, CCDC183, CD151, CD46, CDC14B, CDCA7, CDK5RAP2, CDK5RAP3, CEP170B, CFB,
CHD6, CHDH, CHRD, CHST15, CIAO1, CIAO3, CLMN, CLSTN1, CLUH, CMIP, CNNM3, COL18A1, COL27A1, COL9A3, COPA, COPE, CPNE1, CPPED1, CREBZF, CROCCP2, CTBP1, CTDSP1, CTIF, DAZAP1, DDB2,
DDRGK1, DDX39B, DDX5, DHRS2, DHX34, DHX8, DIDO1, DIP2A, DOT1L, DRD4, DUS1L, E2F4, EED, EEF1D, EIF4A1, ELOVL6, EMC1, ENOSF1, ENTPD6, EPS8L2, ERBB2, ERBB3, ERF, ETFA, ETV4,
ETV5, EXOC3L4, EXOSC3, F2, F7, FADS2, FAM168B, FANCA, FASN, FBRS, FBXO31, FGFR3, FGFR4, FLNB, FN1, FOXK2, FOXP4, FTCD, FUS, GABRE, GAK, GCAT, GGCX, GGT7, GIT2,
GLTPD2, GLYR1, GNAS, GNG4, GOLGA2, GPT, GRAMD1A, GREB1, GRTP1, GSE1, GTF2H3, HADHA, HDAC3, HDLBP, HES4, HEXD, HIF1AN, HLF, HNF4A, HNRNPA3, HNRNPD, HNRNPDL, HNRNPF, HNRNPH1, HPN,
HS6ST1, IARS1, IDH3B, IGF2, ING5, INO80E, INPPL1, INS-IGF2, IQSEC1, IRF3, ISCU, IST1, ITGA2, ITIH3, ITPA, ITPR3, KAT2A, KDM4B, KIF1C, KMT2B, KYAT1, LAMA5, LARP1, LCAT, LENG8,
LGR5, LINC00342, LINC00511, LRIG1, LRMDA, LRP5, LRPPRC, LSM14B, LSM5, LSS, LTBR, LY6G5B, LZTS2, MADD, MAFK, MAPKBP1, MAT2A, MED16, METTL3, MGAT5, MINK1, MIR34AHG, MIR455, MIR6824, MIR6872,
MLF2, MRNIP, MRPL55, MSH2, MSH5, MSH5-SAPCD1, MTMR4, MUC20-OT1, MVD, MVK, MXD3, NBEAL1, NCBP1, NDRG1, NDUFA11, NEAT1, NECAB3, NEDD4L, NEDD9, NEIL1, NELFCD, NFE2L2, NFIL3, NKD1, NONO,
NOTUM, NPAS2, NRBP1, NT5C, NTAN1, NUP210, NXF1, OAZ1, ORC4, P4HB, PABPC4, PABPN1, PACSIN2, PAH, PARP14, PCED1A, PCF11, PCGF2, PCK2, PCYT2, PDE8A, PFKFB4, PFN1, PGF, PGK1,
PHAF1, PKD1P6, PKD1P6-NPIPP1, PLK1, PLXNB1, POLR1C, PPP1R3E, PPP6R2, PRAG1, PRDX1, PRICKLE4, PROC, PRODH2, PRSS53, PSMA5, PSME2, PSME4, PTBP1, PTBP2, PTP4A1, PTP4A3, PTPRN2, PTTG1IP, RAB11FIP3, RAB17,
RAB24, RAB3GAP2, RABGAP1, RAI1, RALGAPA1, RANBP3, RBM14, RBM14-RBM4, RBM17, RBM25, RBM5, RBPMS, RER1, RFNG, RHBG, RNASET2, RNF213, RNF220, RNF31, RPL10, RPL10A, RPRD1B, RPS11, RPS25, RPS6,
RPS8, RSRP1, RTKN, RXRA, SDR39U1, SEMA3B, SEMA4G, SENP3-EIF4A1, SEPTIN9, SERBP1, SERPINF2, SFI1, SH3PXD2A, SHANK3, SHPK, SKI, SKIC2, SLC12A4, SLC16A3, SLC17A9, SLC22A31, SLC25A10, SLC25A37, SLC25A39, SLC26A6,
SLC2A3, SLC2A9, SLC35H1, SLC39A14, SLC5A6, SLCO4A1, SNHG11, SNHG17, SNHG29, SNORD3B-1, SNRPD3, SNX5, SOAT2, SPATA25, SPATA33, SPG7, SPIRE2, SPOUT1, SPRED2, SPTBN1, SRC, SREBF2, SRPRA, SRRM2, SRSF1,
SRSF11, STAG3L5P-PVRIG2P-PILRB, STC2, STK25, STRIP1, STRN3, SUGP1, SYNJ2, TAF4, TBC1D16, TBC1D20, TBX3, TCF25, TCF7L2, TEPSIN, TF, TFRC, THRAP3, TIAL1, TJP2, TKFC, TMBIM1, TMEM181, TMEM214, TMEM39A,
TMEM63A, TMEM94, TOP1, TRAF4, TRAM2, TRAP1, TRIM8, TRIP12, TRPC4AP, TST, TTC38, TTLL4, TTYH3, UBR4, UPF1, UQCRC2, USP21, USP7, UTRN, UVSSA, VAV2, WDR6, ZEB1, ZFAS1, ZFPM1,
ZFYVE27, ZHX2, ZMYND8, ZNF37BP, ZNF444, ZNF512B, ZNRF1, ZNRF3
